GO term: organelle envelope
Species: Xenopus laevis
Database: Gene Ontology annotations
Description: A double membrane structure enclosing an organelle, including two lipid bilayers and the region between them. In some cases, an organelle envelope may have more than two membranes.
Identifier: GO:0031967
Parent terms: is a cellular anatomical structure; part of membrane-bounded organelle; part of intracellular organelle
Child terms with annotated genes: nuclear envelope (170); mitochondrial envelope (607); organelle inner membrane (394); organelle outer membrane (133); organelle envelope lumen (54)
Aspect: cellular component
Further genes annotated only to more specific terms: 772
Evidence codes: IEA electronic annotation

Genes annotated directly (1):
- lbr.S (lamin B receptor S homeolog): located in, IEA
